microRNA set: RALA
Species: Homo sapiens
Database: miEAA, NPInter mature

microRNAs (96):
- hsa-miR-106a-3p
- hsa-miR-10a-3p
- hsa-miR-10b-3p
- hsa-miR-1183
- hsa-miR-1204
- hsa-miR-1228-3p
- hsa-miR-1229-3p
- hsa-miR-124-3p
- hsa-miR-1255a
- hsa-miR-1255b-5p
- hsa-miR-1258
- hsa-miR-126-3p
- hsa-miR-1269a
- hsa-miR-1270
- hsa-miR-1279
- hsa-miR-1288-3p
- hsa-miR-1297
- hsa-miR-140-3p
- hsa-miR-142-3p
- hsa-miR-145-3p
- hsa-miR-151a-3p
- hsa-miR-186-3p
- hsa-miR-1912-3p
- hsa-miR-198
- hsa-miR-199a-3p
- hsa-miR-199b-3p
- hsa-miR-205-3p
- hsa-miR-2053
- hsa-miR-2054
- hsa-miR-21-3p
- hsa-miR-223-3p
- hsa-miR-224-3p
- hsa-miR-26a-2-3p
- hsa-miR-26b-3p
- hsa-miR-30a-3p
- hsa-miR-30d-3p
- hsa-miR-30e-3p
- hsa-miR-3117-3p
- hsa-miR-3125
- hsa-miR-3145-3p
- hsa-miR-3169
- hsa-miR-3173-3p
- hsa-miR-3174
- hsa-miR-3199
- hsa-miR-32-3p
- hsa-miR-323a-3p
- hsa-miR-329-3p
- hsa-miR-330-3p
- hsa-miR-331-3p
- hsa-miR-335-3p
- hsa-miR-33a-3p
- hsa-miR-340-3p
- hsa-miR-362-3p
- hsa-miR-374a-3p
- hsa-miR-409-3p
- hsa-miR-410-3p
- hsa-miR-4251
- hsa-miR-4263
- hsa-miR-4264
- hsa-miR-4272
- hsa-miR-4297
- hsa-miR-4328
- hsa-miR-448
- hsa-miR-466
- hsa-miR-486-3p
- hsa-miR-488-3p
- hsa-miR-493-3p
- hsa-miR-499a-3p
- hsa-miR-506-3p
- hsa-miR-513a-3p
- hsa-miR-520g-3p
- hsa-miR-520h
- hsa-miR-543
- hsa-miR-548a-5p
- hsa-miR-548b-3p
- hsa-miR-548c-3p
- hsa-miR-548d-3p
- hsa-miR-548h-5p
- hsa-miR-548i
- hsa-miR-548j-5p
- hsa-miR-548k
- hsa-miR-548l
- hsa-miR-548n
- hsa-miR-548w
- hsa-miR-559
- hsa-miR-568
- hsa-miR-576-3p
- hsa-miR-584-5p
- hsa-miR-590-3p
- hsa-miR-607
- hsa-miR-619-3p
- hsa-miR-620
- hsa-miR-631
- hsa-miR-653-5p
- hsa-miR-921
- hsa-miR-944
